Gene set: herpes zoster
Species: Homo sapiens
Database: Harmonizome dataset GAD Gene-Disease Associations
Description: A viral infectious disease that results_in infection located_in nerve fiber, has_material_basis_in Human herpesvirus 3, which reactivates after appearing as chickenpox in childhood. The virus is transmitted_by direct contact with the rash, which can develop into chickenpox in newly-infected individuals. The infection has_symptom rash which is followed by blisters, has_symptom headache, has_symptom fever, has_symptom malaise, has_symptom itching, has_symptom burning pain, and has_symptom paresthesia. (Human Disease Ontology, DOID_8536)
Set type: disease
Association: gene-disease associations curated from genetic association studies
Measurement: genetic association by data aggregation from genome-wide association and other genetic association studies

Genes (2):
CCR5, IL10
